Organism: Mus musculus
Source: Gene Ontology annotations
Aspect: biological process
Further genes annotated only to more specific terms: 366
Evidence codes: IEA electronic annotation; ISO sequence orthology

Genes annotated directly (5):
- Alad (aminolevulinate, delta-, dehydratase): involved in, ISO; IEA
- Atp12a (ATPase, H+/K+ transporting, nongastric, alpha polypeptide): involved in, ISO
- Gphn (gephyrin): involved in, ISO
- Lck (lck proto-oncogene, Src family tyrosine kinase): involved in, ISO
- Tnnc1 (troponin C, cardiac/slow skeletal): involved in, ISO; IEA

Genes annotated directly: involved in, IEA (9):
- B2m (beta-2 microglobulin)
- Casp3 (caspase 3)
- Casr (calcium-sensing receptor)
- Cuta (cutA divalent cation tolerance homolog)
- Cutal (cutA divalent cation tolerance homolog-like)
- Cyp2r1 (cytochrome P450, family 2, subfamily r, polypeptide 1)
- Hmgcs2 (3-hydroxy-3-methylglutaryl-Coenzyme A synthase 2)
- Mtf1
- Setd2 (SET domain containing 2)

GO term: response to metal ion
Any process that results in a change in state or activity of a cell or an organism (in terms of movement, secretion, enzyme production, gene expression, etc.) as a result of a metal ion stimulus.
Identifier: GO:0010038
Synonyms: response to metal
Parent terms: is a response to chemical
Child terms with annotated genes: response to iron ion (33); response to manganese ion (18); response to zinc ion (46); response to aluminum ion (5); response to nickel cation (4); response to cesium ion (1); response to lithium ion (20); response to silver ion (1); response to lead ion (23); response to cobalt ion (9); response to magnesium ion (22); response to potassium ion (20); response to cadmium ion (49); response to copper ion (33); response to mercury ion (15); response to calcium ion (154); response to platinum ion (3); cellular response to metal ion (197); stress response to metal ion (14)
